GO term: positive regulation of thyroid hormone generation
Species: Xenopus laevis
Database: Gene Ontology annotations
Description: Any process that activates or increases the frequency, rate or extent of thyroid hormone generation.
Identifier: GO:2000611
Parent terms: is a positive regulation of hormone metabolic process; is a regulation of thyroid hormone generation
Regulates: positively regulates thyroid hormone generation
Aspect: biological process
Evidence codes: ISS sequence or structural similarity

Genes annotated directly (1):
- pax8.L (paired box 8 L homeolog): acts upstream of or within, ISS
